# Refractory Anemias

Organism: Homo sapiens
Source: Harmonizome dataset DisGeNET Gene-Disease Associations
Set type: disease
Association: gene-disease associations curated from genetic association studies
Measurement: genetic association by data aggregation from genome-wide association and other genetic association studies

Genes (320):
ABCB1, ABCB7, ACHE, ACR, ACTA2, ACTB, ADIPOQ, AFP, AGBL2, AIM2, ALAS2, ALB, ALDH1A1, ALDH1A2, ALDH1A3, ALOX5, ALPP, APC, APOE, AR, ASRGL1, ASXL1, ATN1, ATOH1, ATRNL1,
BCHE, BCL2, BEST1, BMP10, BMP2, BMP4, BMPR1A, BSG, BTK, C3, CBL, CCL2, CCL27, CCND1, CCR6, CCR7, CD14, CD226, CD34, CD55, CD59, CD79B, CDC42, CDC42EP1, CDK1,
CDK2, CDKN2A, CDKN2B, CDKN2D, CHD7, CHST3, CLDN1, CLDN7, CLOCK, CNTRL, COL7A1, CP, CRABP1, CRABP2, CREBBP, CRIPTO, CRIPTO3, CRP, CRYGD, CSF1, CSF1R, CSF2, CSF3, CTRB1, CX3CL1,
CXCL13, CXCL8, CXCR4, CYBA, CYBB, CYCS, CYP1A2, CYP26A1, CYP26B1, CYP2E1, DCTN6, DDX41, DERL1, DMD, DNASE1L3, DNMT1, DRD2, EFHC2, EHMT1, EIF4G1, EPAS1, EPHB2, EPO, ESR1, F2R,
F9, FADD, FANCB, FAS, FGF21, FGF4, FHL1, FLT3, FOS, FOSB, FOSL1, FOXO4, FOXP3, FTMT, FUT4, G0S2, GADD45B, GATA2, GCG, GDF15, GDNF, GDPD5, GGH, GJA1, GLB1,
GLP1R, GREM1, GRIA1, GRN, GSTM1, GYPA, GYPB, GYPE, HAMP, HDC, HLA-C, HLA-DPA1, HLA-DPB1, HLA-DRB1, HLA-DRB3, HLA-DRB4, HOXB2, HOXD4, HOXD9, HPSE2, HRAS, HSD17B6, HSPA1A, HSPA1B, HSPD1,
ID1, IFI27, IFNG, IGFBP5, IL10, IL17A, IL18, IL1A, IL1B, IL1RN, IL2, IL21, IL21R, IL22, IL23A, IL2RA, IL3, IL32, IL34, IL4, IL5, IL6, IL7, IL9, ILDR1,
IRX5, ISG20, ITGAE, ITIH1, JAK2, JUN, JUNB, JUND, KAT2A, KIT, KLF2, KLK3, KLRB1, KRT5, LEP, LOX, LOXL2, LPAR1, LRAT, LTA, LTB, MAP2K7, MAPK1, MAPK3, MARF1,
MBL2, MECOM, MMP1, MMP3, MOBP, MPO, MSH6, MTDH, MTX1, MUC4, MYBBP1A, MYCN, NAT10, NAT2, NCF1, NCOA1, NCOA3, NLRP6, NOD1, NQO1, NR2F1, OCLN, PADI4, PAFAH1B1, PAK1,
PARP1, PCSK6, PDE4D, PDLIM3, PELP1, PIGR, PIK3CA, PIK3CB, PIK3CD, PIK3CG, PITX2, PKN1, PML, POLD1, PPARG, PPM1D, PRAM1, PROP1, PRTN3, PSEN1, PSMD9, PTEN, PTPN22, RAB40B, RAC1,
RARA, RARG, RARS1, RASL12, RB1, RBM45, RBP2, REG1A, RET, RETN, REXO1, RUNX1, RXRA, S100A4, SAMD9, SCD, SERPINE1, SF3B1, SHH, SLC5A5, SLPI, SMS, SOST, STAT5B, STC2,
STRA6, TAGLN, TBC1D9, TBX1, TBX5, TBXAS1, TERT, TET2, TGFA, TGFB1, TGIF1, TGM2, THPO, TICAM2, TMED7, TMED7-TICAM2, TMEM158, TMPRSS6, TNF, TNFRSF11A, TNFRSF1B, TNFSF11, TNFSF13B, TP53, TPO,
TRAF1, TRAF2, TREM1, TRIM21, TSLP, TSPO, TXNRD1, TYMS, UQCRFS1, USP42, VDR, VEGFA, VIP, XPR1, YBX1, YWHAE, ZBTB16, ZFP42, ZGLP1, ZNRD2

Link: https://www.disgenet.org/browser/0/1/0/C0002893
